Set: transferase activity, transferring hexosyl groups (GO:0016758)
Species: Drosophila melanogaster
Database: FlyEnrichr library GO Molecular Function 2018
Set type: genes annotated to a Gene Ontology molecular function

Genes (78):
AGBE Alg1 Alg12 Alg9 alpha4GT1 alpha4GT2 beta3GalTII beta4GalNAcTA beta4GalNAcTB beta4GalT7 botv brn CG11149 CG11357 CG15483 CG30036 CG30037 CG3038 CG31139 CG3253 CG34451 CG34452 CG6659 CG8668 CG8673
CG9109 CG9171 Chsy Csgalnact fng FucTA FucTC GalT1 GlcAT-I gny Mgat1 Mgat2 O-fut1 PIG-B PIG-V PIG-Z rumi sxc ttv Ugt301D1 Ugt302C1 Ugt302E1 Ugt302K1 Ugt303A1 Ugt303B1
Ugt303B2 Ugt303B3 Ugt304A1 Ugt305A1 Ugt316A1 Ugt317A1 Ugt35A1 Ugt35B1 Ugt35C1 Ugt35D1 Ugt35E1 Ugt35E2 Ugt36A1 Ugt36D1 Ugt36E1 Ugt36F1 Ugt37A1 Ugt37A2 Ugt37A3 Ugt37B1 Ugt37C1 Ugt37C2 Ugt37D1 Ugt37E1 Ugt49B1
Ugt49B2 Ugt49C1 Ugt50B3
